carnitine transmembrane transport
Arabidopsis thaliana, Gene Ontology annotations

The directed movement of carnitine across a membrane.

Identifier: GO:1902603
Parent terms: is a carnitine transport; is a transmembrane transport
Aspect: biological process
Evidence codes: IEA electronic annotation

Genes annotated directly (1):
- OCT1 (organic cation/carnitine transporter1): involved in, IEA
